# HOXA13 (homeobox A13)

Organism: Homo sapiens
Source: ChEA3 tissue library, cervix
Content: genes co-expressed with the factor in samples of this tissue

Co-expressed genes (300):
TMOD1 DIXDC1 CTSK LRCH2 HEPH RSPO1 TMEM132D COL14A1 FAP LUM PCDHGA12 MTCL3 XG HOXD13 MMP2 SELENOP DOK5 CDO1 NDN RXFP1 BRINP1 SPON2 NLGN1 PAMR1 PCDHGB7
CTSO STON1 PCDHGA3 TMEM35A EPS8 TIMP2 GNA14 SPHKAP KCND2 DCN APPL2 FAM162B HOXD12 CALD1 VAT1L DPP4 EMILIN1 SGIP1 COL24A1 PALLD AKAP19 PAM TCEAL7 PDZRN3 KANK2
TMEM252 OLFML3 METTL24 PCDHGB4 COL1A2 CTHRC1 SFRP1 EFEMP2 CNRIP1 LRFN5 LOX PLPP4 MYZAP SNAP91 SNX9 WNT2 TMEM200A PCDHA6 PCDHB5 LRRC17 PTN GRIA3 PROS1 EVX2 C1S
HYDIN2 DCAF12L2 HSPB2 TMEM215 MAP1A LOC100421166 RP11-798K23.5 GPNMB FGF7 RNF144A CEMIP CCDC178 MITF NEFM NR2F2 PRRX1 ACSS3 KCNK2 CATSPERT TMEM204 NPR2 WT1 PTGDR CPXM1 C1QTNF5
GTF2IP4 MGP RBM24 COL6A3 ZNF454 MXRA8 HPSE2 EDA2R PKIG STMN2 LIMS4 RP11-703I16.3 FRZB TCEAL2 ANGPTL2 CORO2B ALDH1A2 DACT1 PDGFD PCDHB3 RSPO2 PTGES3P1 RP11-578F21.10 NAP1L3 GPRASP2
TBC1D3E PTGFR ADCY8 ABCA6 H2BW2 BCL2L10 HSD17B14 ZNF804A TENM4 FIBIN GSC MFAP4 COL21A1 PCDHA3 ADAM33 TMSB15A EVA1B TMEFF1 CYS1 B3GALNT2P1 CYBRD1 NIPAL2 RBMXP4 AC026369.1 MAGEH1
ISLR GTF2A1L AMOT TPST1 MAPK10 MDK GNG8 PURG ZNF502 PCDHGA11 PNMA8B ZNF521 ASTN1 PLAAT5 FNDC4 HSPB6 BEND6 MAGED4 LRRN1 BACE1 SGCD RAB9B ITM2B THBS2 LL0XNC01-240C2.1
VIM PRSS35 ZEB1 PCDHGB2 GPC6 CHRM2 PBXIP1 C14orf132 POMC CDH11 TRPA1 TEK PKD2 C8orf48 SERPING1 FMOD WBP1L PCDHA7 SERPINF1 CDH13 MSTN UBL3 USP9YP21 PCDHGA4 C1R
MAGED4B CD248 ADGRL4 MFAP5 LRRN4CL ALDH1A1 TAC1 MOXD1 AEBP1 COL6A2 THY1 RP13-565O16.2 SLC2A10 RET SPATA18 IL33 CCL11 CLIC4 ST8SIA2 SPOCK1 ADAMTS7 MIMS2 PRR16 CLIP3 LRRC66
CASP12 PWWP3B HFM1 PCDHB7 PTGER2 GOLGA6L5P SRPX2 SLC40A1 KIAA1755 ATP5PBP5 CNTNAP3P1 PDGFRA FAM131B XPNPEP2 RND3 FAM114A1 RASL12 LTBP2 HSPB2-C11orf52 SALL1 MEGF10 CTTNBP2 MMP23A POSTN KCNT2
NR0B1 RAB23 GREM1 PCDHA2 SULF1 ABCA9 PARVA COL6A1 DNAI3 PLXDC2 MAP1B CSRNP3 CLDN23 ARHGAP24 SNCAIP RCAN2 PBX1 MAN1A1 CCNG2 TMEM150C CYP39A1 DACH1 SERP2 ZMAT4 PCDHGA2
TACR3 KRTAP1-5 ANK2 CDK19 C1QTNF7 TCEAL5 SAP30L CNTN6 CLIP2 PCDH10 BEX4 ZC2HC1A MAP6 RECK SLC7A8 IL17RD GSTA4 GAS2 CXCL12 MICU3 WWTR1 STRADB GPRASP1 KIDINS220 RFX8
